Set: HHLA3-AS1
Species: Homo sapiens
Database: Enrichr library lncHUB lncRNA Co-Expression
Set type: genes whose expression correlates most with the named gene across public RNA-seq samples
Resource: https://amp.pharm.mssm.edu/lnchub/

Genes (100):
ABCE1, ADGRG3, AKAP4, ALPG, ALPP, AMDHD1, ANKRD13C, ARHGAP11A, B3GALT9, BCL2L10, BTBD3, C1GALT1, C1QBP, C9orf57, CALB1, CARMIL1, CCDC68, CENPE, CLDN15, CLRN2, CNNM4, CPA4, CRYBG1, CTH, CYP2E1,
DFFB, DMRTB1, EFL1, ESCO2, EYS, FAM120A, GART, GATA6, GBP4, GIMD1, GK3, GLYATL1B, GPRC5A, GSKIP, HASPIN, HPD, HPDL, HYCC2, IL7, INCENP, IQGAP3, ITLN1, ITLN2, KIF20B, KLF3,
KRT18, KRT8, LIN54, MARS2, MCU, MKI67, MMP12, MOS, MST1R, NAB1, NDC1, NOC3L, NOLC1, NPSR1, P2RX2, PBK, PDE12, PKP2, PLCB3, POFUT3, POLR3G, PROCR, PTGIS, PVR, QRSL1,
RAD18, RNF213, RTN4IP1, SLC25A15, SLC25A2, SLC39A14, SMIM23, SOX30, SPTBN1, STPG4, TNFRSF10A, TNFRSF11A, TNFSF9, USP29, USP38, WARS1, XK, XPNPEP1, XRCC4, ZNF227, ZNF234, ZNF283, ZNF284, ZNF317, ZNF699
